# oct2

Organism: Homo sapiens
Source: Harmonizome dataset GeneRIF Biological Term Annotations
Set type: biological term
Association: gene-biological term associations from literature-supported statements describing functions of genes
Measurement: association by literature curation

Genes (31):
AQP2, AQP9, ARID1A, ARID3A, ATM, BCL2, BCL6, E2F1, GIT2, H1-2, H1-3, H1-4, H1-5, HMGA1, IRF8, MUM1, PAX5, POU2AF1, POU2F1, POU2F2, POU5F1, SLC22A1, SLC22A2, SLC22A3, SLC22A6,
SLC22A8, SLC29A4, SLC47A1, SLC47A2, SLC5A7, TMEM205
